# negative regulation of constitutive secretory pathway (GO:1903434)

Organism: Mus musculus
Source: miEAA, GO Annotations indirect mature

microRNAs (7):
mmu-miR-125a-3p, mmu-miR-17-5p, mmu-miR-3473d, mmu-miR-450b-3p, mmu-miR-509-5p, mmu-miR-674-5p, mmu-miR-7b-5p
